Organism: Homo sapiens
Source: Enrichr library Rummagene transcription factors
Set type: gene sets mined from supplementary tables of open-access papers
Resource: https://rummagene.com/

Genes (240):
A4GALT, ABAT, ABCA4, ABCB4, ABHD2, ACSS1, ADCY9, ADRA2C, ADRB1, AGR3, AKAP1, AMZ1, ANKRD2, ANKRD29, ANXA9, AP1B1, AQP3, ARHGEF10L, ARHGEF26, ARL3, ARRB1, ASB13, ATP6V1C2, AXIN1, B3GALNT1,
B3GNT3, B4GALNT2, B4GALNT3, BATF, BCL11B, BCL2, BMPER, C1QTNF6, CACNG4, CALCR, CASP7, CCN5, CCND1, CD22, CD9, CDH1, CEACAM1, CEACAM5, CEACAM6, CEACAM7, CELSR1, CELSR2, CHD9, CHPT1, CILP2,
COL18A1, CUEDC1, CXCL12, CXXC5, CYP24A1, CYP2B6, DEGS2, DEPTOR, DHRS2, DHRS3, DLC1, DMRT2, DNMBP, DOK7, DOP1B, ECE1, EEIG1, EGR3, ELF1, ELF3, EMX1, ENPP2, ENTPD3, EPB41L1, FGFR2,
FHL2, FMN1, FOS, FOXC1, FOXK1, FOXN1, GAB2, GAB4, GADD45B, GNA14, GPR68, GREB1, GSE1, GSG1L, HAAO, HCK, HEG1, HES1, HEY2, IGFBP4, INHBB, ITPK1, JAK1, JAK2, JARID2,
KAZN, KCNC1, KCNK15, KCNK5, KCNK6, KCTD6, KDM4B, KLF4, LAMA3, LONRF2, LRIG1, LYZL1, LYZL2, MAFB, MANEAL, MAP3K8, MBOAT1, MCF2L, MERTK, MGST2, MICA, MICB, MINDY1, MPPED2, MREG,
MYB, NAV2, NCMAP, NHERF1, NKAIN1, NR5A2, NRIP1, NRP1, NXNL2, OSGIN1, OSTF1, OVOL2, P2RX7, P2RY2, PADI3, PBX4, PDLIM3, PGBD5, PGR, PKDCC, PKIB, PLAAT3, PLEKHG6, PLIN5, PLOD2,
PODXL, PPIF, PRDM1, PRKAG2, PRSS27, PSG1, PSG3, PSG4, PSG6, PSG7, PSG8, PSG9, PTPRH, RAB31, RAPGEFL1, RARA, RASGRP1, RET, RHOBTB3, RHOD, RNF223, RUSC2, SBNO2, SCARB1, SCNN1B,
SEMA3B, SEPTIN9, SGK1, SH3TC1, SHB, SHH, SIAH2, SIDT2, SIGLEC15, SLC1A2, SLC25A24, SLC37A3, SMAD7, SMOX, SMTNL2, SNX24, SOCS1, SOX9, SPATA9, SPATS2L, SPINK4, SPOCD1, SPTBN4, ST8SIA6, STC2,
STK24, SULT2B1, SUSD4, SVIL, SYNDIG1, SYNE3, SYNJ2, SYPL1, SYT1, SYT12, SYT8, TBKBP1, TFCP2L1, TFF1, TGFA, TGM2, TH, TIFA, TLR5, TMED8, TMEM120B, TMEM229B, TMPRSS2, TMPRSS3, TOB1,
TPD52L1, TRPC6, TSKU, ULK1, UPK3A, USP31, USP35, UST, VASN, WFS1, WWC1, XBP1, ZDHHC22, ZMIZ1, ZNRF1

Gene list: PMC8497275-41388 2021 1985 MOESM9 ESM.xlsx-ER Targets ER-SRC3-RAC1 sites-Gene Name NCOA3
Study: PMC8497275
